# systemic lupus erythematosus

Organism: Drosophila melanogaster
Source: Alliance of Genome Resources disease annotations
Evidence codes: IEA electronic annotation

A lupus erythematosus that is an inflammation of connective tissue marked by skin rashes, joint pain and swelling, inflammation of the kidneys and inflammation of the tissue surrounding the heart.

Associated genes (51):
- alpha-Man-IIa (alpha-Mannosidase class II a): implicated via orthology, IEA based on Man2a1 (Mmu)
- Blimp-1 (Blimp-1): implicated via orthology, IEA based on Prdm1 (Mmu)
- Caf1-180 (Chromatin assembly factor 1, p180 subunit): implicated via orthology, IEA based on CHAF1A (Hsa)
- CAH1 (Carbonic anhydrase 1): implicated via orthology, IEA based on CA1 (Hsa), CA2 (Hsa)
- CAH3 (Carbonic anhydrase 3): implicated via orthology, IEA based on CA1 (Hsa)
- CG10803 (uncharacterized protein): implicated via orthology, IEA based on Ro60 (Mmu)
- CG15403 (uncharacterized protein): implicated via orthology, IEA based on Mims2 (Mmu)
- CG17508 (uncharacterized protein): implicated via orthology, IEA based on Mims2 (Mmu)
- CG3165 (uncharacterized protein): implicated via orthology, IEA based on TREX1 (Hsa)
- CG34355 (uncharacterized protein): marker via orthology, IEA based on THBD (Hsa)
- CG43345 (uncharacterized protein): implicated via orthology, IEA based on PLD4 (Hsa), Pld4 (Mmu)
- CG4615 (uncharacterized protein): marker via orthology, IEA based on MMD (Hsa)
- CG9095 (uncharacterized protein): marker via orthology, IEA based on CD46 (Hsa)
- conv (convoluted): implicated via orthology, IEA based on TLR7 (Hsa), Tlr7 (Mmu)
- fw (furrowed): marker via orthology, IEA based on SELP (Hsa)
- Gadd45 (Growth arrest and DNA damage-inducible 45): implicated via orthology, IEA based on Gadd45a (Mmu)
- Hasp (Hig-anchoring scaffold protein): implicated via orthology, IEA based on CR2 (Hsa)
- hop (hopscotch): implicated via orthology, IEA based on Jak1 (Mmu)
- Hsc70-1 (Heat shock protein 70 cognate 1): implicated via orthology, IEA based on HSPA1A (Hsa)
- Hsp60A (Heat shock protein 60A): marker via orthology, IEA based on HSPD1 (Hsa)
- Hsp60B (Heat shock protein 60B): marker via orthology, IEA based on HSPD1 (Hsa)
- Hsp60C (Heat shock protein 60C): marker via orthology, IEA based on HSPD1 (Hsa)
- Hsp60D (Heat shock protein 60D): marker via orthology, IEA based on HSPD1 (Hsa)
- Jra (Jun-related antigen): implicated via orthology, IEA based on Junb (Mmu)
- knk (knickkopf): marker via orthology, IEA based on THBD (Hsa)
- LBR (Lamin B receptor): implicated via orthology, IEA based on Lbr (Mmu)
- lectin-24A (lectin-24A): marker via orthology, IEA based on SFTPD (Hsa)
- LpR1 (Lipophorin receptor 1): marker via orthology, IEA based on LDLR (Hsa)
- LpR2 (Lipophorin receptor 2): marker via orthology, IEA based on LDLR (Hsa)
- mt:ATPase6 (mitochondrial ATPase subunit 6): implicated via orthology, IEA based on MT-ATP6 (Hsa)
- MTA1-like (Metastasis associated 1-like): implicated via orthology, IEA based on Mta2 (Mmu)
- Mvl (Malvolio): implicated via orthology, IEA based on SLC11A1 (Hsa)
- nej (nejire): implicated via orthology, IEA based on Ep300 (Mmu)
- Pld3 (Phospholipase D family member 3): implicated via orthology, IEA based on Pld4 (Mmu)
- Ptp69D (Protein tyrosine phosphatase 69D): implicated via orthology, IEA based on Ptprc (Mmu)
- roq (roquin): implicated via orthology, IEA based on Rc3h1 (Mmu)
- RpL12 (Ribosomal protein L12): implicated via orthology, IEA based on RPL12 (Hsa)
- RpL14 (Ribosomal protein L14): implicated via orthology, IEA based on RPL14 (Hsa)
- SmD1 (Small ribonucleoprotein particle protein SmD1): implicated via orthology, IEA based on SNRPD1 (Hsa), Snrpd1 (Rno)
- SmD2 (Small ribonucleoprotein particle protein SmD2): implicated via orthology, IEA based on SNRPD2 (Hsa)
- SmD3 (Small ribonucleoprotein particle protein SmD3): implicated via orthology, IEA based on SNRPD3 (Hsa)
- snRNP-U1-70K (small ribonucleoprotein particle U1 subunit 70K): implicated via orthology, IEA based on SNRNP70 (Hsa)
- snRNP-U1-C (small ribonucleoprotein particle U1 subunit C): implicated via orthology, IEA based on SNRPC (Hsa)
- Sod2 (Superoxide dismutase 2 (Mn)): implicated via orthology, IEA based on SOD2 (Hsa)
- spo (spook): implicated via orthology, IEA based on CYP1A1 (Hsa)
- spok (spookier): implicated via orthology, IEA based on CYP1A1 (Hsa)
- Src42A (Src oncogene at 42A): implicated via orthology, IEA based on BLK (Hsa), Lyn (Mmu)
- stumps (stumps): implicated via orthology, IEA based on BANK1 (Hsa)
- Tab2 (TAK1-associated binding protein 2): marker via orthology, IEA based on TAB3 (Hsa)
- tws (twins): marker via orthology, IEA based on PPP2R2B (Hsa)
- usp (ultraspiracle): implicated via orthology, IEA based on Rxra (Mmu)

Further genes annotated to more specific terms (6):
- cd (cardinal)
- CG10211 (uncharacterized protein)
- CG4968 (uncharacterized protein)
- cysu (Curly Su)
- Pxt (Peroxinectin-like)
- SmE (Small ribonucleoprotein particle protein SmE)

Identifier: DOID:9074
Synonyms: disseminated lupus erythematosus; Libman Sacks disease; lupus erythematosus disseminatus; SLE; SLEH1; SLE - systemic lupus erythematosus
Parent terms: is a connective tissue disease; is a lupus erythematosus; is a Inflammation
Child terms with annotated genes: lupus nephritis (6)
